# chitinase activity (GO:0004568)

Organism: Drosophila melanogaster
Source: FlyEnrichr library GO Molecular Function 2018
Set type: genes annotated to a Gene Ontology molecular function

Genes (18):
- CG8460 (uncharacterized protein)
- Cht10 (Chitinase 10)
- Cht11 (Chitinase 11)
- Cht12 (Chitinase 12)
- Cht2 (Chitinase 2)
- Cht4 (Chitinase 4)
- Cht5 (Chitinase 5)
- Cht6 (Chitinase 6)
- Cht7 (Chitinase 7)
- Cht8 (Chitinase 8)
- Cht9 (Chitinase 9)
- Idgf1 (Imaginal disc growth factor 1)
- Idgf2 (Imaginal disc growth factor 2)
- Idgf3 (Imaginal disc growth factor 3)
- Idgf4 (Imaginal disc growth factor 4)
- Idgf5 (Imaginal disc growth factor 5)
- Idgf6 (Imaginal disc growth factor 6)
- LysD (Lysozyme D)
